Organism: Homo sapiens
Source: Harmonizome dataset GO Molecular Function Annotations 2015
Set type: molecular function

Genes (87):
ABHD3, ADORA1, ASPG, BDKRB2, C3AR1, CASR, CCKBR, CCL5, CCR1, CCR5, CHRM1, CHRM3, CHRM5, CLC, EDNRA, ENPP2, ENPP7, F2RL2, GPLD1, HMOX1, LGALS13, LIPC, LIPG, LIPH, LIPI,
LPL, LYPLA1, LYPLAL1, MGLL, NAPEPLD, OC90, PDIA3, PLA1A, PLA2G10, PLA2G12A, PLA2G12B, PLA2G15, PLA2G1B, PLA2G2A, PLA2G2D, PLA2G2E, PLA2G2F, PLA2G3, PLA2G4A, PLA2G4C, PLA2G4D, PLA2G4E, PLA2G4F, PLA2G5, PLA2G6,
PLA2G7, PLAAT3, PLAAT4, PLB1, PLCB1, PLCB2, PLCB3, PLCB4, PLCD1, PLCD3, PLCD4, PLCE1, PLCG1, PLCG2, PLCH1, PLCH2, PLCL1, PLCL2, PLCZ1, PLD1, PLD2, PLD3, PLD4, PLD6, PNLIPRP2,
PNPLA3, PNPLA6, PNPLA7, PNPLA8, PRDX6, PROCA1, SMPD1, SMPD2, SMPD3, SMPD4, SMPDL3A, SMPDL3B

Gene list: phospholipase activity
Catalysis of the hydrolysis of a glycerophospholipid. (Gene Ontology, GO_0004620)
Link: http://amigo.geneontology.org/amigo/term/GO:0004620
